# lymph gland plasmatocyte differentiation

Organism: Drosophila melanogaster
Source: Gene Ontology annotations
Aspect: biological process
Evidence codes: IMP mutant phenotype

The process in which a relatively unspecialized larval lymph gland-derived hemocyte precursor cell acquires the specialized features of the phagocytic blood-cell type, the plasmatocyte.

Genes annotated directly (7):
- ths (thisbe): involved in, IMP PMID:23603494
- Ras85D (Ras oncogene at 85D): involved in, IMP PMID:23603494
- rl (rolled): involved in, IMP PMID:23603494
- pnt (pointed): involved in, IMP PMID:23603494
- ush (u-shaped): involved in, IMP PMID:23603494
- htl (heartless): involved in, IMP PMID:23603494
- pyr (pyramus): involved in, IMP PMID:23603494

Identifier: GO:0035169
Synonyms: lymph gland plasmatocyte cell differentiation
Parent terms: is a larval lymph gland hemocyte differentiation; is a plasmatocyte differentiation
